autophagosome assembly
Homo sapiens, Harmonizome dataset GO Biological Process Annotations 2025

Link: http://amigo.geneontology.org/amigo/term/GO:0000045
Set type: biological process
Association: gene-biological process associations from curated gene annotations
Measurement: association by literature curation

Genes (73):
TP53INP2, UBXN2B, UBQLN1, MAP1LC3C, ULK3, ATG4D, ELAPOR1, ATG7, WDR45B, ATG12, LRBA, STX12, MAP1LC3A, RAB33B, ATG101, PACS2, RAB35, RAB7A, ATP2A2, ATG13, RUFY4, ARFIP2, RAB1B, BECN1, ATG2B,
EMC6, UBQLN2, TMEM41B, RAB19, ATG5, SMURF1, ATG14, ULK2, BECN2, IRGM, GABARAPL1, TP53INP1, ATG10, TOM1, NSFL1C, WIPI1, ATG4B, MAP1LC3B, UBXN2A, STING1, AP4M1, RB1CC1, ATG2A, ATG9A, MAP1LC3B2,
AMBRA1, IRGQ, MFN2, PIK3C3, RAB43, WDR45, VMP1, GABARAPL2, TRAF6, ULK1, WIPI2, ATG4C, ATG16L1, RAB1A, ATG3, STX17, RAB23, TRIM32, ATG9B, RAB33A, ATG4A, ATG16L2, GABARAP
